Disease: Well Differentiated Pancreatic Endocrine Tumor
Species: Homo sapiens
Database: DisGeNET, all sources
UMLS: C1337011
Class: Neoplastic Process

Score below 0.1, mostly text-mined (117):
SST, CHGA, ELK3, EPHB1, MEN1, SLC6A2, DAXX, MTOR, IGF2, POMC, SSTR2, ATRX, CDKN2A, GCGR, GH1, TSC1, VEGFA, FZD4, LPAR3, LGR6, MRGPRX3, MRGPRX4, GPR151, OXER1, GPRC6A,
MRGPRX1, VN1R17P, GPR166P, ABO, AKT1, ANGPT2, VPS51, CALCA, CCK, CDX2, CHGB, CRH, CSF1, DHCR24, EGFR, F3, FGFR4, GHRH, GLO1, GRN, HSF1, IFI27, INSM1, INSR, PDX1,
ISL1, KIT, KRAS, KRT19, MGMT, MUC1, NFKB1, NTRK1, OPRK1, OXTR, PCYT1A, PDCD1, PIK3CA, PIK3CB, PIK3CD, PIK3CG, PTPA, PPY, PSMD9, PTBP1, RET, SDHA, SDHB, SSTR5, STK11,
TFE3, THBD, TP53, TPM3, TTF1, UCHL1, VHL, TRPV1, PAX8, INA, DCLK1, DLGAP1, GCM2, EIF2AK3, ZNRD2, DCTN6, LILRB1, SRRM2, PLA2G15, SNORD61, SNORD48, RBMS3, CD274, TMED7, MEG3,
ACSS2, PNO1, PDCD1LG2, MAK16, ACCS, TICAM2, MIR191, MIR196A1, MIR93, MIR328, SNORD68, SNORD72, SNORD95, SNORD96A, TMED7-TICAM2, RNU6-2, H3P23
